# GBX1 (gastrulation brain homeobox 1)

Organism: Homo sapiens
Source: ChEA3 tissue library, all tissues
Content: genes co-expressed with the factor in samples of this tissue

Co-expressed genes (300):
UBE2V1P1, PTMAP1, SEPHS1P4, CCER2, AC009014.3, TOP3BP1, OR6L2P, GGCX, AGBL3, AJM1, E4F1, CIMAP1A, ACP4, ZSWIM4, COX20, ZNF610, RP1-76C18.1, NTN3, RP11-83A24.1, ZNF446, DMPK, RCE1, BARHL2, FZR1, TIGD5,
WFIKKN1, IFFO1, CIMAP1B, PEX39, ARHGDIA, RP11-93K22.1, KAZALD1, LENEP, RTEL1-TNFRSF6B, CDK5R2, BEST1, LRRC24, ZNF79, RP11-69H7.2, IGHVII-30-43, RECQL4, GPM6A, DCDC1, RAB11FIP3, RXFP4, PIP5KL1, HEXIM1, AC004980.7, CSNK1D, PGAP2,
RNF224, GSTT1, CBFA2T2, P2RY11, BCL2L11, TRIM41, ACTL11P, JMJD8, FSCN2, MSLNL, TUT4, B3GALT4, HSD17B1P1, MAP3K12, RNF225, TMEM163, PAGR1, MACC1, SPSB2, IL17C, MCCD1, ZNF324, DNASE1L2, FOXD4L4, GPR179,
CCDC74BP1, DNAAF8, INSL5, REM2, ATG14, RP4-575N6.2, TAS1R3, FOXD4L3, KRT87P, IMMP1L, STOX2, FREY1, KCNA7, MLST8, TEDC2, SIAH3, FDPSP8, ARFGAP2, LRRC58, CTD-2521M24.13, CTU2, CTB-60B18.10, ZNF205, BCL2L2-PABPN1, ZNF276,
ANKRD45, FKBP6, MCRIP2, FNDC5, ANTKMT, TTC9B, CSPG4P11, PHYHD1, CGB7, POMZP3, KCNK9, RASL10A, TEX2, MSH4, SHISA8, KCNJ11, MPI, DOHH, SLC33A2, DTNBP1, ZNF629, VDAC1P4, SPHK2, ISYNA1, GGA3,
MBLAC1, RABL6, GSG1L, SUOX, SLC27A1, ZNF646, CHRNG, EBAG9P1, TMC5, ZNHIT2, CFAP410, RPS24P17, METRN, C11orf91, CCDC24, PRR25, ZNF608, DNAH17, CIRBP, SIX6, MYO18A, HUNK, SLC34A3, EME2, SLC9A5,
TMEM184A, RP5-935K16.2, TMC7, HAGHL, PTGER1, HSD17B1, ETNPPL, WDR90, RP11-420C9.1, ST3GAL2, TMPRSS9, RP11-209M4.1, ANKRD26P4, FOXD4L1, PANO1, ACBD4, AC006014.8, KIAA0408, ARHGAP39, KRT8P29, ELAVL3, KCNK3, CARD14, CACTIN, GPRIN1,
DUS1L, CHRNA4, CH17-60O17.11, IGHVII-44-2D, FIMP1, INSC, SLC25A10, KBTBD4, SURF6, RPL15P4, CCDC57, MAST1, GLI4, ZBTB12, CA15P1, UBN2, PTPN4, NCLN, LGI2, PABPN1L, FAM219A, TMEM59L, TMEM120B, AP000347.4, RP11-152F13.13,
OSBPL2, ADSS1, SH3PXD2A, RPS27P15, DXO, TLCD1, TMOD4, MROH2A, CCDC177, MZF1, BRICD5, PLEKHG6, MAPK15, RAB40C, RP11-814E24.1, CICP16, TRIM54, MC1R, SRPK3, RHOBTB2, TENM1, AP000721.4, IWS1, MYBPC2, LMTK3,
CDKN2AIP, MYLK2, PTOV1, CNNM2, BRSK1, KLHL38, REC8, CDT1, RNF113B, P2RX2, SMPD3, SYT9, FBP2, ZNF814, MFSD12, CKM, ZNF580, EZHIP, C8orf82, ANKRD23, LRWD1, STAG3, MYOZ1, SLC5A2, SCN4A,
PAOX, TUNAR, AC005488.11, HCFC1R1, ASB10, VDAC1P6, LZTR1, ZP2, LRRC14B, SENP3-EIF4A1, PYGM, VSTM5, MYADML2, INPP5E, FBXL9P, ATP2A1, SLN, C16orf95, ACTN3, RP4-816N1.8, DHRS7C, ZCWPW1, VWCE, SYPL2, BIN1,
TFAP2E, PERM1, MRPS21P1, SLC46A1, PRSS53, MAPK12, RHBDL2, CASQ1, RAB26, PGP, PPDPFL, QRFP, COX6A2, DMAC1P1, TTI1, PANK2, UFSP1, MYH2, YJU2, MST1, SMTNL1, CACNA1S, GDAP1L1, CSPG4P10, NQO2
